Organism: Homo sapiens
Source: miEAA, miRPathDB GO Biological process mature

microRNAs (1):
- hsa-miR-200c-3p

microRNA set: corpus callosum development
